regulation of translational termination
Homo sapiens, miEAA, miRPathDB GO Biological process mature

microRNAs (12):
- hsa-miR-100-5p
- hsa-miR-1255a
- hsa-miR-1255b-5p
- hsa-miR-3144-5p
- hsa-miR-3616-3p
- hsa-miR-423-3p
- hsa-miR-424-3p
- hsa-miR-4464
- hsa-miR-4748
- hsa-miR-491-5p
- hsa-miR-495-3p
- hsa-miR-548ad-3p
